Organism: Xenopus tropicalis
Source: Gene Ontology annotations
Aspect: biological process
Evidence codes: IBA biological aspect of ancestor

Genes annotated directly (2):
- serpine1 (serpin peptidase inhibitor, clade E (nexin, plasminogen activator inhibitor type 1), member 1): involved in, IBA
- serpine2 (serpin peptidase inhibitor, clade E (nexin, plasminogen activator inhibitor type 1), member 2): involved in, IBA

GO term: negative regulation of plasminogen activation
Any process that decreases the rate, frequency or extent of plasminogen activation. Plasminogen activation is the process in which plasminogen is processed to plasmin.
Identifier: GO:0010757
Parent terms: is a regulation of plasminogen activation; is a negative regulation of protein processing
Regulates: negatively regulates plasminogen activation
